# esophagus hypoplasia

Organism: Mus musculus
Source: Mouse Genome Informatics, Mammalian Phenotype annotations of single-gene genotypes

decrease in the number of normal cells in normal arrangement in the esophagus, typically resulting in decreased size

Genes whose perturbation gives this phenotype (2):
- Gli2 (GLI-Kruppel family member GLI2): Gli2<tm1Alj>/Gli2<tm1Alj> PMID:9731531
- Ift172 (intraflagellar transport 172): Ift172<avc1>/Ift172<avc1> PMID:21653639

Identifier: MP:0010881
Synonyms: esophageal hypoplasia; hypoplastic esophagus; hypoplastic oesophagus; oesophageal hypoplasia; oesophagus hypoplasia
Parent terms: is a small esophagus
